Organism: Homo sapiens
Source: MSigDB C2, Enrichment Map gene sets

Genes (13):
SNRPB, SNRPA, SNRPC, SNRPD1, SNRPB2, SNRPG, SNRPD2, SNRPD3, SNRPF, U2AF1, SNRPA1, DKFZp434N041, SNRPE

Pathway: BIOCARTA_SM_PATHWAY
